# RP11-293M10.6

Organism: Homo sapiens
Source: miEAA, NPInter mature

microRNAs (1):
- hsa-miR-106a-3p
